Organism: Canis lupus familiaris
Source: Gene Ontology annotations
Aspect: cellular component
Evidence codes: IBA biological aspect of ancestor; IEA electronic annotation

Genes annotated directly (1):
- STAT2 (signal transducer and activator of transcription 2): part of, IBA; IEA

GO term: ISGF3 complex
A transcription factor complex that consists of a Stat1-Stat2 heterodimer and the IRF9 protein.
Identifier: GO:0070721
Synonyms: interferon-stimulated gene factor 3 transcription complex
Parent terms: is a RNA polymerase II transcription regulator complex
